# PMC2579334-pone.0003686.s006.xls-mas5 up-Unnamed 8

Organism: Homo sapiens
Source: Enrichr library Rummagene signatures
Set type: gene sets mined from supplementary tables of open-access papers
Resource: https://rummagene.com/

Labelled up (1300):
AAK1 AATF ABAT ABCA1 ABCA5 ABCB6 ABCC4 ABCC5 ABCD2 ABCE1 ABCF2 ABCF2-H2BK1 ABHD17B ABHD2 ABLIM2 ABLIM3 ABTB1 ACACA ACACB ACAP3 ACER3 ACLY ACOT8 ACOX1 ACSBG1
ACSL1 ACSL4 ACTR1A ACVR1 ADAMTS1 ADAMTS17 ADH5 ADM ADRM1 AEN AFF1 AGFG1 AGPS AGTRAP AHCYL1 AIFM1 AIFM2 AKIRIN1 AKIRIN2 AKR1A1 AKR1B10 AKR1B15 AKR1C1 AKR1C2 AKR1C3
AKR1C4 ALDH1A3 ALDH3A2 ALG12 ALPK1 AMOTL1 AMPD3 ANAPC4 ANAPC7 ANGPT2 ANKRD1 ANKRD10 ANKRD11 ANKRD28 ANKRD34A ANP32A ANP32B ANP32CP ANXA2 ANXA2P2 ANXA4 AOX1 AP1M1 AP2A2 AP3D1
AP4M1 APBB1IP APEX2 APMAP APP APRT ARHGAP20 ARHGAP26 ARHGEF12 ARID5B ARL4A ARMC8 ARPC3 ARPC4 ARPP21 ARRDC2 ARRDC3 ARRDC4 ARSG ARSK ARV1 ASAP3 ASPSCR1 ASRGL1 ASXL2
ATAD2 ATN1 ATOSA ATOX1 ATP11A ATP13A1 ATP13A3 ATP1A1 ATP6V0A1 ATP6V0A2 ATP6V0B ATP6V0E1 ATP6V1E1 ATR AUP1 AVEN AVL9 B4GALT5 BABAM2 BACH1 BAIAP2L1 BAX BAZ1A BCL2L1 BEST3
BIN3 BLOC1S2 BMAL1 BORCS6 BPNT2 BRD4 BRI3 BUD23 BYSL CALM1 CANT1 CAPG CAPN2 CAPRIN2 CAPZA1 CARS1 CASP3 CAST CBFB CBLB CC2D1B CCDC47 CCDC6 CCDC97 CCL2
CCNA1 CCND3 CCNE1 CCPG1 CCT2 CCT5 CCT6A CCT7 CD2BP2 CD55 CD80 CD82 CD99L2 CDC42EP3 CDC42SE1 CDC42SE2 CDCA5 CDCA7 CDH12 CDH15 CDK6 CDK7 CDKN1A CDKN2A CDKN2B
CDT1 CDYL CEBPA CEBPD CEBPZ CELF1 CELF2 CENPL CEP164 CEP290 CERK CERT1 CES2 CFAP97 CFLAR CGREF1 CHAC1 CHAC2 CHD7 CHD9 CHGB CHI3L1 CHMP1B CHORDC1 CHRNA1
CHRNB1 CHRND CHST1 CHURC1-FNTB CIAPIN1 CIB1 CIDEC CKMT2 CKS2 CLCN7 CLIC6 CLN5 CLN8 CLPTM1 CLPTM1L CLTA CLTB CMSS1 CMTM7 CNOT12 CNOT3 CNPPD1 CNR1 COBL COL12A1
COL25A1 COPA COPS8 COQ4 CORO1C CP CPD CPEB4 CPLX1 CPM CPSF3 CPSF4 CRBN CRELD1 CRTC2 CSNK1A1 CSNK1D CSPG4 CSPP1 CST3 CTPS1 CTSD CTSS CTTN CUL7
CUX1 CXCL1 CXCL2 CXCL3 CXXC1 CYLD CYP4B1 DAP3 DAPK3 DAXX DAZAP1 DCAF1 DCAF13 DCAF4 DCAF4L1 DCAF4L2 DCDC2 DCP2 DCUN1D1 DCXR DDB1 DDN DDRGK1 DDX21 DDX23
DDX28 DDX39A DDX42 DENND1A DENND4A DERL2 DGAT2 DGKZ DHCR24 DHDDS DHRS7 DHRSX DHX33 DHX36 DHX37 DHX8 DIAPH1 DICER1 DISC1 DKC1 DLG5 DNAAF5 DNAJB11 DNAJC1 DNAJC13
DNAJC2 DNAJC6 DNAL1 DNPEP DOCK7 DOLK DPH3 DPH3P1 DPP3 DRAP1 DSTYK DTNB DTNBP1 DUSP23 DUSP4 DYNC1H1 E2F3 EBNA1BP2 ECHDC3 ECPAS EDF1 EDN1 EDNRB EEF2KMT EFTUD2
EGLN1 EHD3 EIF2AK4 EIF2B4 EIF2S1 EIF3A EIF3B EIF3D EIF4A1 EIF4E2 EIF5A EIF5AL1 EIF5B ELK1 ELL2 ELL3 ELMO2 EMG1 EML5 ENO1 ENTPD6 EPB41L5 EPHX1 EPS15L1 ERP44
ERRFI1 ESF1 ETF1 ETS2 ETV5 ETV6 EXOSC2 EXOSC3 EXOSC4 EXOSC5 EZH1 EZR FAAP100 FABP4 FADS1 FADS3 FAM120C FAM222B FAM3A FAM78B FAM86B1 FAM86B2 FANCF FARSA FARSB
FASN FASTKD4 FBL FBRS FBXL15 FBXL18 FBXL6 FBXO10 FBXO22 FBXO32 FBXO7 FCMR FCRLA FDXR FEM1B FJX1 FKBP2 FKBP4 FKBP5 FLYWCH1 FNDC3B FNTB FOSL2 FOXO1 FRMD8
FRMD8P1 FSD1L FST FTH1 FTL G3BP1 GABPB2 GADD45A GAK GALNT15 GALNT18 GALT GART GATAD2A GBE1 GCNT2 GGNBP2 GHRL GID4 GLRX GLRX2 GLUL GMDS GMEB2 GMPS
GNL2 GNL3 GNL3L GORASP1 GPANK1 GPATCH4 GPR180 GPR65 GPX3 GSE1 GSR GSS GSTZ1 GTF3C2 GTPBP1 GTPBP4 GXYLT1 H2AX HACL2 HARS1 HDAC2 HDAC4 HEATR1 HEXB HEY1
HGS HIVEP1 HK1 HK2 HMG20B HMGA1 HMGB3 HMOX1 HNRNPAB HNRNPC HNRNPCL1 HNRNPCL2 HNRNPCL4 HNRNPD HP HPCAL1 HPR HS2ST1 HSP90B1 HSP90B2P HSPA12A HSPA4 HSPD1 HSPG2 HTATIP2
HTRA4 HTT HYOU1 ID3 IDH3A IFITM2 IFITM3 IFNAR1 IFT122 IGF1R IGF2R IGFBP2 IKBKG IL13RA1 IL1R1 IL6R ILRUN IMPA2 ING1 INHBB INO80B INPP5F INTS15 INTS3 INTS5
IP6K3 IPO4 IPO8 IQCE IRAK1 IRAK1BP1 IRAK2 ITGA10 ITGB8 ITSN2 JADE1 JADE3 JMJD6 JPT1 JUNB KALRN KANSL1 KATNB1 KCMF1 KCNN3 KCNT2 KCTD1 KCTD11 KHNYN KIAA0930
KIAA1217 KIDINS220 KIF14 KIF16B KIF21A KLC1 KLF6 KLHL15 KLHL2 KLHL29 KLHL8 KPNA1 KPNB1 KRABD5 KRAS KRTAP19-1 KRTAP19-3 KRTAP19-5 KRTAP19-6 L3HYPDH LACC1 LARP1 LARP1B LARP4 LBR
LCAT LDLRAD3 LEP LETM1 LIG3 LIMK1 LIMK2 LIPG LITAF LMNB2 LMO2 LONRF1 LONRF3 LRCH4 LRP10 LRP11 LRP4 LRP8 LRRC1 LRRC32 LRRC37A LRRC37A2 LRRC37A3 LRRC37B LRRC41
LRRC59 LRRC8B LRRN3 LSM7 LTB4R LTV1 MACF1 MACIR MAFF MAFK MAK16 MAN1A2 MAN2A2 MANF MAP3K14 MAP3K6 MAP3K9 MAP4 MAPKAPK3 MAPRE3 MAPT MARK2 MARK4 MAST2 MAST4
MATN3 MATR3 MBD3L1 MBL2 MCFD2 MCM3AP MCOLN1 MDM2 ME1 MED1 MED16 MED19 MED27 MED28 MED8 METTL1 METTL21A METTL6 MFGE8 MFSD12 MGST1 MIB1 MICAL2 MICALL1 MIEN1
MIF MIF4GD MINK1 MITF MKLN1 MKNK2 MMP3 MOB1B MOGS MPDU1 MPZL2 MRAS MRPS16 MRPS23 MRPS5 MRTO4 MSL1 MT1X MT2A MTFR1 MTHFD2 MTOR MTRF1 MUSK MVP
MYBPH MYG1 MYH14 MYH6 MYOG NABP1 NAMPT NANS NAP1L1 NAPA NASP NAT10 NCDN NCKAP1 NCOA1 NCOA3 NEB NEDD4 NEDD9 NELFE NFAT5 NFIC NFIL3 NHLRC2 NIFK
NIP7 NLE1 NLN NME1 NME3 NMRAL1 NMT1 NNMT NOB1 NOC4L NOLC1 NOM1 NOMO1 NOMO2 NOMO3 NOP14 NOP16 NOP56 NPAS2 NPC1 NPR3 NPTX2 NQO1 NRG2 NSF
NSMCE4A NT5C NUDT7 NUMA1 NUP153 NUP188 NUP58 NUP88 ODC1 ODF2 ODR4 OLFML2A ORMDL2 OSBPL6 OSBPL8 OSTM1 OTUD4 OTULIN P2RX5 PACSIN2 PANX1 PARD3 PBRM1 PCDH20 PCDHB15
PCDHGC3 PCK1 PCNT PCSK6 PDCD11 PDCD2 PDCD6 PDCD6IP PDE8B PDIA3 PDS5B PECAM1 PEF1 PELI3 PES1 PEX5 PFAS PFDN6 PFKFB2 PFKFB3 PFKP PFN1 PGAP6 PHC2 PHETA1
PHF14 PHF21A PHKA1 PHKG2 PHLDA1 PHTF1 PI4K2A PI4KA PIAS2 PIAS4 PIDD1 PIGQ PIGT PIK3R1 PIK3R3 PIM3 PIR PITPNA PKP4 PLA1A PLA2G15 PLA2G2A PLAA PLCE1 PLCXD3
PLEKHA1 PLEKHB2 PLEKHH1 PLEKHM1 PLIN2 PLXNB2 PM20D2 PNO1 PNPLA3 POGLUT1 POLR1A POLR1C POLR1D POLR1H POLR3E POLRMT POMGNT1 POMT2 POP1 POP5 POPDC2 POR POSTN PPAN PPAN-P2RY11
PPARG PPFIBP2 PPIA PPIL2 PPIL4 PPIL6 PPM1A PPME1 PPP1R10 PPP1R14B PPP1R3E PPP4R2 PPP4R4 PPRC1 PRELP PRKAB1 PRKAR1A PRKCD PRKCE PRMT3 PRMT5 PRODH PRPF40B PRR13 PRR14L
PRRT3 PRUNE2 PRXL2C PSAP PSMA5 PSMA7 PSMB2 PSMC1 PSMC5 PSMD1 PSMD11 PSMD12 PSMD3 PSMD8 PSME3 PSTK PTCD1 PTEN PTGES2 PTPRF PTRH2 PTTG1 PTTG2 PTTG3P PURB
PUS1 PUS7 PYGB QSER1 QSOX1 QTRT1 R3HDM4 RAB11FIP3 RAB11FIP5 RAB20 RAB29 RAB3GAP1 RAB3IP RAB4B RAB5IF RAB8B RABGGTB RAC1 RACK1 RAD50 RAD54L2 RANBP3 RANGAP1 RARA RARS1
RBBP5 RBM10 RBM15 RBM19 RELB RELT REPS2 RERE RETREG2 RETSAT RFFL RFWD3 RHBDD2 RHOB RHOBTB2 RHOU RIC1 RIF1 RIOK1 RIOX2 RIPOR1 RLIM RMC1 RNF141 RNF213
RNF26 RO60 RORA RPA3 RPGR RPL3 RPL37 RPN2 RPP40 RPS27L RPS6 RPS6KA5 RRAD RRM2B RRP12 RRP15 RRP8 RRP9 RRS1 RSAD1 RSBN1 RSL1D1 RTL6 RUNDC1 RUNX1
RUVBL1 RUVBL2 RYK S100A8 S100A9 SAA1 SAA2 SAA4 SACK1G SAP30 SAT1 SATB2 SBNO2 SCARB2 SCD SCHIP1 SCN1B SCN3B SCYL2 SDC4 SDF2L1 SEC16A SEC22B SEC24A SEC24C
SEH1L SELENOH SELENOI SELL SEMA3A SEMA4D SERF2 SERINC2 SERINC3 SERPINA3 SERPINB1 SETD2 SETD6 SETDB1 SETDB2 SF3A1 SF3A2 SF3B2 SGO2 SH3BP4 SH3BP5 SHB SHC1 SHLD1 SHQ1
SIDT2 SIK2 SIPA1L3 SIX2 SKIC2 SLC12A4 SLC16A10 SLC16A6 SLC16A9 SLC22A23 SLC22A3 SLC22A5 SLC25A28 SLC25A31 SLC25A5 SLC26A2 SLC26A7 SLC27A4 SLC30A2 SLC31A1 SLC35A2 SLC35B4 SLC35F6 SLC36A1 SLC38A1
SLC39A14 SLC39A4 SLC39A9 SLC3A2 SLC43A2 SLC52A1 SLC52A2 SLC5A6 SLC66A1 SLC66A2 SLC7A6 SLC9A3 SLCO4A1 SLFN5 SLPI SMAD2 SMAP2 SMARCA4 SMARCC1 SMARCE1 SMC1A SMCO4 SMG5 SMIM29 SMTNL2
SMYD2 SNN SNRNP27 SNRPB SNX5 SOAT1 SOCS3 SOCS4 SOD2 SOX2 SP100 SPAG9 SPAST SPATA18 SPCS3 SPEN SPIDR SPP1 SPPL2C SQOR SQSTM1 SRD5A3 SREBF1 SRP72 SRPK1
SRPRB SRPX SRRM2 SRRT SRXN1 SSH1 SSH2 SSRP1 SSX2IP STAM STARD3 STARD6 STAT1 STAT5B STIP1 STK11 STK11IP STK38L STK40 STRBP STX3 STXBP4 SUN2 SUPT6H SURF1
SURF2 SURF4 SVIL SYMPK SYNCRIP SYNE2 SYNGR2 SYNJ1 SYNPO2 SYNRG TACC2 TACR2 TAF12 TAF1B TAF1C TAF1D TAF6L TATDN1 TAX1BP1 TBC1D15 TBC1D16 TBC1D22A TBC1D22B TBC1D24 TBCD
TBL1X TBL1Y TBL2 TBL3 TDP1 TEAD4 TENT5A TEP1 TFCP2L1 TFE3 TGFB3 THADA THAP3 THRAP3 TIAL1 TICAM2 TIMELESS TIMM10 TIMM29 TIMP4 TINF2 TKT TLDC2 TLE3 TMCC3
TMCO6 TMED5 TMEM116 TMEM132B TMEM135 TMEM140 TMEM147 TMEM161A TMEM163 TMEM165 TMEM256 TMEM259 TMEM33 TMEM53 TMEM64 TMEM67 TMF1 TMTC3 TMX1 TNFRSF10A TNFRSF10B TNFRSF10C TNFRSF10D TNFRSF12A TNFRSF1A
TNFRSF21 TNIP2 TNS1 TOR3A TP53 TP63 TPGS1 TRABD TRADD TRAF3IP2 TRAF7 TRIM11 TRIM27 TRIM33 TRIM62 TRIM63 TRMT1 TRMT5 TRMT6 TRNT1 TRUB2 TSC22D2 TSC22D3 TSEN54 TSPAN32
TSPAN5 TSPYL2 TTC13 TTC39A TTC39B TTC39C TTC9 TTF2 TUBA1B TUBB3 TUBB4B TUBG1 TWIST1 TWNK TXLNG TXNRD1 TYW2 UBALD1 UBAP2L UBE2K UBE2W UBE2Z UBFD1 UBIAD1 UBN1
UBOX5 UBQLN1 UBR4 UBR5 UCHL1 UCHL3 UCK2 UFD1 UGCG UHMK1 ULBP1 ULBP2 ULBP3 UNKL URB1 USB1 USP22 USP31 UTP14A UTP14C UTP15 UTP18 UTP3 UTP6 VAC14
VARS1 VCP VCPIP1 VDR VMP1 VPS13D VPS37C WAPL WASL WBP2 WDR26 WDR3 WDR36 WDR4 WDR43 WDR45 WDR5 WDR6 WDR74 WDR75 WFS1 WIZ WNK1 WTAP WWP2
XBP1 XPNPEP1 XPO5 XRCC4 XRN1 XRN2 YARS1 YIPF3 YLPM1 YRDC ZBTB25 ZBTB43 ZBTB7B ZC3H12A ZC3H15 ZCCHC24 ZDHHC9 ZFAND2B ZFAND6 ZFP36L1 ZFP36L2 ZFYVE28 ZGPAT ZKSCAN1 ZMIZ1
ZMYND19 ZMYND8 ZNF136 ZNF213 ZNF266 ZNF280C ZNF333 ZNF354A ZNF473 ZNF561 ZNF562 ZNF593 ZNF598 ZNF608 ZNF628 ZNF641 ZNF653 ZNF655 ZNF667 ZNF750 ZNHIT2 ZNHIT6 ZNRF3 ZP1 ZSWIM6

Study: PMC2579334
